Organism: Mus musculus
Source: DoRothEA, low-confidence levels D and E
Confidence scale: A (highest, curated) to E (lowest, predicted from motifs or co-expression)

Confidence E, positive mode of regulation (208):
Dcp1b, Cfap91, Ssbp2, Slc7a9, Ran, Slc27a1, Fbxw4, Ushbp1, Zfp90, Zfp667, Pomt1, Aadat, Trim45, Zfp248, Slc31a1, 6430571L13Rik, Cdpf1, Spag8, Zfp943, Slc22a17, Zfp945, Zfp986, Zfp990, Acbd4, B020011L13Rik,
Anks6, Runx1t1, Ints3, Ccdc74a, Fam227b, Gkap1, Spata6, Zfp947, Gtf2ird2, Pip4k2b, Agbl5, Zfp386, Igip, Zfp989, Zfp760, Dct, Zfp280d, Cox11, Tmem260, Lrrc37a, Nphp3, Dpy19l2, Zfp78, 2900092C05Rik, Pacs2,
Tnni3k, Gars1, Mdh1b, Ucn, Donson, Tars3, Stkld1, Mug2, Zfp980, Mgat2, Dtwd1, Cyp51, Thap3, Coa5, Cep126, Asic3, Zfp979, Slc35a1, Plin3, Cep162, Cyp4v3, Surf4, Rad52, Spaca9, Slc7a1,
Zfp719, Eif5a, Lyrm9, Zfp534, Pgbd1, Ing4, Dtx3, Polr2f, Trmt10b, Cntln, Nrbp2, Ccdc191, Zfp995, Pms1, Asprv1, Tcea2, Nphp1, Zfp991, Zscan26, Cibar1, Psme3, Cryzl1, Zfp382, Ercc5, Morn4,
Pcbp4, Caprin2, Zdhhc5, Acox2, Zfp994, Msantd2, Czib, Zfp438, Intu, Lrrc66, Yjefn3, Mug1, Zfp987, Zfp512, Ccdc30, Zfp984, Lrrc17, Pjvk, Mettl25, Klhl23, Tiam2, Slc25a27, Pou6f1, Spata7, Aplf,
Pdia6, Rex2, Zglp1, Arhgef33, Zfp988, Poli, Btbd8, Dcun1d4, Ccdc180, Zfp942, Zfp993, Slc25a42, Tubg2, Zfp84, Tuba1c, Zfp637, Jam2, Aatk, Psip1, Klhdc1, Tab1, Efs, Thyn1, Pdzd7, Zfp981,
Grm6, Zswim7, Zfp944, Endov, Pogz, Ift20, Osgepl1, Sirt5, Cby1, Fam78b, Mob2, Colq, Vps45, Arl6ip6, Immp2l, Zfp28, Ap4b1, Cdkl3, Zfp14, Zfp182, Mroh8, Zfp992, Micu3, Bivm, Mterf2,
Tmem240, Zfp978, Garnl3, Zfp946, Bfsp1, Ndrg2, Fam228b, Zfp141, Zfp985, Frs3, Ccm2l, Ankrd23, Efcab7, Ift172, Ift81, Zcwpw1, Col28a1, Primpol, Armcx4, Zfp820, Ptch2, Eif2d, Pyroxd2, Cpeb1, Klkb1,
Ctps2, Eif4g1, Alas1, Tspoap1, Zfp251, Atp1b2, Mindy4, Prrt1

Transcription factor: Zfp2 (zinc finger protein 2)
